copper ion binding
Homo sapiens, Harmonizome dataset GO Molecular Function Annotations 2025

Interacting selectively and non-covalently with copper (Cu) ions. (Gene Ontology, GO_0005507)

Link: http://amigo.geneontology.org/amigo/term/GO:0005507
Set type: molecular function
Association: gene-molecular function associations from curated gene annotations
Measurement: association by literature curation

Genes (46):
AOC2 AOC3 GPC1 PRNP SLC31A1 SOD3 TYR P2RX4 PARK7 MOXD1 MYCBP2 CUTC COX17 ATP13A2 SUMF1 S100A13 FBF1 MUC2 ATOX1 SCO2 DBH S100A12 S100A5 TP53 COMMD1
LACC1 SOD1 CUTA COA6 APOA4 MT3 SNCG IL1A PRND ACR LOXL3 ATP7B AOC1 ANG SNCB LOXL2 DCT CCS ATP7A SNCA RNF7
